Set: septohypothalamic nucleus
Species: Mus musculus
Database: Enrichr library Allen Brain Atlas
Set type: genes expressed above or below the brain average in a brain structure
Resource: http://www.brain-map.org/

Up-regulated or higher (301):
Insrr, Gbx1, Trpc4, Pdgfra, Hoxa3, Adamts8, Slc1a5, Igsf5, Zdbf2, Ccdc180, Rxfp3, Pyy, Cimap1a, Hc, Gnl3l, Ctdp1, Mrps11, Sec61g, Syt4, Htr1a, Satb1, HIST2H3A, Lrrc46, Pnma3, Unc5d,
Dok2, Glra2, Hoxd10, Cryba4, Fxyd6, Fermt1, Mest, Jam3, Gsx1, Arhgap27, Rabif, Patl2, Smurf2, Jak1, Ipo9, Pld5, Cacna2d2, Musk, Idua, Eppin, Zcchc12, Six3, Chrna2, Fam50a, Pea15a,
Plk5, Pkn2, Vapb, Ptprh, Rhbdl3, Tspan33, Tm4sf20, Cd38, Sox2, C20ORF194, Th, Srd5a1, Ocm, Frmpd2, Rab3b, Slc17a9, Trp73, Calcr, Col18a1, Xcl1, Wbp1, Chst7, Qpctl, Peg3, Lzts1,
Grtp1, Sar1a, Cnga4, Agbl2, Xpo1, Syt10, Adhfe1, Or5i1, Irf8, Zfp667, Ascl1, Odf1, Plac1, Tpo, Grk5, Sh2d7, Leo1, Entpd1, Aldh4a1, Susd2, Polr1d, Nxt2, Prkg2, Clpb, Plac8,
Cnmd, Gnb3, Gpr65, Has2, Fam169a, Glt6d1, Tdrd1, Wnt7a, Cnn2, Pgls, Gad2, Crb1, Lrriq4, Synpo2l, Zfp423, Gng4, Muc15, Ssbp4, Asb4, Mcam, Tmem176a, Zmym3, Necab1, Sdc3, Rassf8,
C14ORF39, Pcsk2, Tspan15, Kirrel3, Dctn4, LOC730159, Arl10, Vwa3a, Lancl3, Cacna1g, Spata18, Epm2aip1, Aldh18a1, Zkscan14, Trps1, Nrsn2, Fhl1, Ddr1, Ttc12, C1qtnf3, Tktl1, Kitl, Dntt, Galnt2, Gpx3,
Dynlrb2, Arvcf, Rorb, Gpr17, Pgrmc1, Ece2, Zfp521, Slc10a4, Limk1, Ca9, Tas1r3, Tgds, Alcam, Cep55, Hap1, Gpr55, Penk, Ccdc78, Zc4h2, Rfxank, Mesd, Cpne2, Id4, Ripor2, Coq8b,
Tgfb2, Ngb, E2f3, Amigo1, Egfl8, Frat1, Ooep, Tifa, Adra2b, Gabrq, Cdhr4, Gstm2, Spag7, Gpr101, Ntrk1, Cfap65, C12ORF60, Cebpe, Prpf40b, Ccdc27, Zscan20, Nrp2, Peg10, Tbx2, Rftn1,
Ttbk2, Pramel13, Dlk1, Kcnk16, AW554918, Tnfrsf8, Elfn1, Rpsa, Postn, Gdpd2, Slc41a3, Rcn1, Tspan4, Mlst8, Zic1, OR7C1, Pcnx3, Tmpo, Zbtb10, Exoc3l2, Gpr153, Mrgprg, Golga5, Onecut2, Dnai4,
Sgsm1, Gpx1, Trhde, Gldn, Ccdc6, Srpx2, Dnai3, Magel2, Snx6, Tmem212, Erg, Eef1b2, Gdpd3, Gabrg3, Ngfr, Nxph2, Runx2, Fam53c, C16ORF52, Zfyve26, Arid5a, Nab1, Guf1, Tas2r142-ps5, Cartpt,
SLCO1B3, Slc45a2, L1cam, Zfhx3, Nkd1, Foxj1, Nnat, Bex4, Prkcsh, Ebf2, Dbn1, Tdg, Scn3a, Npb, Idh2, Nts, Aadacl4, Gnai2, Or51d1, Wdr6, Oprm1, Casd1, Serpinb9, Gabrg1, Alg9,
Xirp1, Thbs2, Fap, Gbx2, C15ORF26, Lsm1, Grb10, Csrp1, Baiap3, Ddx55, Epsti1, Agl, Pecr, Pappa2, Apold1, Slc6a3, Cacng5, Tmem41a, Ralyl, Kiss1r, Ralgds, Ly86, Spsb2, Cyp24a1, Gad1,
Pcdhb11

Down-regulated or lower (300):
ZNF174, Ghsr, Fam78a, Pklr, Mylk4, Txnl4a, Hoxc13, Syce3, Zc3hav1l, Tcf23, Snrpb2, C8b, Ap4b1, Arl14, C1ra, Trim68, Il5, Mrps18b, Slc28a2, Mob3c, Irf4, Mageb18, Atp4a, Ube2w, Adam32,
Sdsl, Fibin, Tbx19, CXORF21, Cby2, Pard6a, C10ORF76, Or4c3, Il12a, Ptpn22, Rbmx, Ism1, Hoxb9, Mybphl, Lsg1, Gtpbp3, C18ORF8, C12ORF42, Marchf2, Dennd1c, Nobox, Ifng, Ube2b, Foxo4, Tpx2,
Fnip2, Cdv3, Gna13, Htr7, Mrgprx1, Sirt5, Peli2, Scnn1b, Pax5, Icam4, C1ORF56, Anxa1, LOC100132146, Zfp326, Rtn2, Wee1, C17ORF50, Ccdc33, Il4i1, Mblac2, Gfra4, Psmb9, Piwil4, Vamp5, Rab39a,
Cript, Parp16, Tomm40l, Pigo, C2ORF76, Trappc1, Ikbkb, Trim14, Atp5mc1, Foxred2, Samd10, Pxmp4, Zkscan3, Dapl1, Scgb1a1, Gpx6, Mrps18c, Tmem62, Tmem143, Ddx20, Larp6, Fhip1a, Kif26b, Fitm2, KIAA1919,
Mgarp, Poc5, Cnga1, Crp, C15ORF48, Slc36a3, Plaa, Nlrp12, Zik1, Sult2b1, Ptgir, Foxr2, Gpr183, Scube3, Or13d1, Trim10, Pcdh9, Metrnl, Rxfp4, Pde6b, Zfp382, Rbpms2, Or6a2, Casp14, Pofut1,
Vsig8, Tmem139, Hspb6, Ccdc63, Zscan30, Blzf1, Calu, Otop2, Vnn1, Klf8, Dpm3, Dmgdh, Lefty1, C19ORF40, Evc2, Slc30a8, Spice1, Atp7b, Mfsd6l, Hnrnph2, Cln6, Lrrc39, Plekho1, Rwdd4a, Lrrc14b,
Cpn2, Zfp217, Mrps24, C5ORF22, Pms2, Kash5, Psmd10, Upp2, Ttf2, Ecm1, Adam21, Glipr2, Bfar, Commd5, Mgst3, Samd15, Yod1, Or10s1, Brcc3, Xk, Idi1, Angptl6, Mme, Crtam, Psmb8,
Fgb, Arsa, Sh3tc1, Clcnka, Trim72, Peli3, Terb1, Kctd14, Wars2, Coro1a, Dnd1, Igsf3, Crlf1, Nudt12, Rps6ka6, ZNF558, Dcaf17, Sirt3, Fdxacb1, Dhx38, Lrrn4cl, Nxn, Filip1l, Arhgap15, Hoxd12,
Dcps, Krt25, Abcb6, Agxt2, Mef2b, Dcun1d1, Nkap, Acot4, Tmem60, Glrx2, Nmnat1, Hps6, Camk1d, Lrch4, C8ORF58, Ddx56, Cfd, Slc25a37, OR13C8, Atp2a3, SI, Mad2l1bp, Lrig2, Cd96, Kctd18,
OR51T1, Irak3, Daxx, C2ORF80, Plk1, Rit1, Zdhhc11, Ppfia1, Slc26a6, Sytl1, Rhoh, Svopl, Ca5b, Hddc2, Carns1, Nr6a1, Lyrm1, Fbxo30, A1cf, Tmprss6, Siah3, Lrrc66, Tsc22d2, Dazap2, Nufip2,
Hnrnpa2b1, Lig4, Ciapin1, Yes1, Dcp2, Fcgbp, Cd40, Hmox2, Tmem87a, Mtch2, Tmem217, Qrfpr, Mrps35, Zfp277, Pwp1, C16ORF59, Fgg, Kcnrg, Mlec, REG1A, Pdpn, Baiap2l1, Abcc10, Mcm9, Asgr1,
Fcer1a, Tdrd9, Ctsh, Fgf5, Stab2, Ccdc127, Slc22a16, C1ql4, Scfd2, Prdx4, Crem, Cdc45, Wdr62, Bmp5, Cd70, Nsun4, Tigd5, Mrpl53, Fbxo43, Rxrb, Pter, CCL21, Upk3a, Smcr8, Foxf1
